Organism: Bos taurus
Source: Gene Ontology annotations
Aspect: biological process
Evidence codes: IEA electronic annotation; ISS sequence or structural similarity

Genes annotated directly (2):
- PGAP3 (post-GPI attachment to proteins phospholipase 3): involved in, IEA; ISS
- PGAP2 (post-GPI attachment to proteins 2): involved in, ISS

GO term: GPI anchor remodelling
Any process leading to the modification of the GPI-anchor after its transfer and attachment to a protein.
Identifier: GO:0120574
Parent terms: is a protein maturation; part of GPI anchored protein biosynthesis
